# abnormal neural crest cell apoptosis

Organism: Mus musculus
Source: Mouse Genome Informatics, Mammalian Phenotype annotations of single-gene genotypes

change in the timing or the number of neural crest cells undergoing programmed cell death

Genes whose perturbation gives this phenotype (1):
- Fgf8 (fibroblast growth factor 8): Fgf8<tm1Mrc>/Fgf8<tm3Mrc> PMID:14623825

Further genes annotated to more specific terms (8):
- Ovol2 (ovo like zinc finger 2)
- Sox10 (SRY (sex determining region Y)-box 10)
- Efnb2 (ephrin B2)
- Nedd4 (neural precursor cell expressed, developmentally down-regulated 4)
- Arb2a (ARB2 cotranscriptional regulator A)
- Kdm2a (lysine (K)-specific demethylase 2A)
- Prtg (protogenin)
- Foxi3 (forkhead box I3)

Identifier: MP:0009844
Synonyms: abnormal NCC apoptosis
Parent terms: is a abnormal neural crest cell physiology; is a abnormal embryonic tissue cell apoptosis
Child terms with annotated genes: increased neural crest cell apoptosis (8)
